BT-12
Homo sapiens, Enrichr library DepMap CRISPR GeneDependency CellLines 2023

Set type: genes whose CRISPR knockout reduces the fitness of a cancer cell line
Resource: https://depmap.org/

Genes (719):
NDUFAF3, ZFAT, WDR83OS, MICOS13, COMMD10, REV3L, ABHD15, MRPL54, MTERF3, C1QBP, COX11, EEFSEC, SCO1, IREB2, ZC3H10, KIFBP, DPM1, ATP5PF, MSI2, PHC1, XYLT2, IMPDH2, MZT2B, UQCC1, H2AC7,
BLTP2, CNOT9, ARL4C, CTDNEP1, LDLR, TRIM43, PGRMC2, UBA6, ATP2B1, VPS53, SFR1, TUBD1, COASY, MRPL12, AKAP13, HSPA14, PHF12, SLC20A1, VMA21, ZBTB7A, TCERG1, AP1G1, ATP5MG, OXSM, LEMD2,
MZT2A, PCNP, ATPAF2, TRIT1, IDH3A, HSF4, NDUFAF4, ZNF322, MRPL24, FANCE, TEDC2, COA3, METTL17, RER1, REV1, EIF5B, CYB5R4, PARP1, HIGD2A, COQ7, WDR44, ARF1, KLF4, CHTF8, MEAF6,
PPA2, CLCC1, EED, STEEP1, COQ5, RMND1, ELMO2, NDUFS3, NDUFB8, MTX2, RANBP1, MRPL3, TIMM17A, CRYGD, MEMO1, DRAP1, MAPRE1, NDUFA10, TPRKB, MRPS2, C2CD4D, H4C1, EIF4H, NAA35, RAD23B,
DUSP1, MRPS7, BICC1, CDIN1, EMC4, FGFR1, COG2, EXT2, MGAT1, ORC3, FANCI, AAAS, SLC35A2, ATP5ME, CIP2A, NDUFS2, MRPS15, CSH2, KHSRP, COX4I1, COX18, KIAA2013, UBALD1, PCNT, MRPS18B,
NDUFAF5, ZSWIM8, FRG2C, WRAP73, PNKP, ICMT, UBE2Q1, YEATS2, CSTF2, PPP2R2A, NDUFA6, MRPL1, GATB, LARS2, ST3GAL1, TMCO6, EARS2, LGALS9, TEFM, COMMD2, MRPS18C, C6orf136, NDUFA8, POLG2, ERCC4,
AKIRIN1, MRPL18, PTDSS1, LSM12, STEAP3, MARCHF5, TAF5L, ENSA, GRSF1, SLC31A1, UBIAD1, NSMCE4A, ARFGEF2, MRPL51, PPIH, HAX1, MPV17L2, AQP12B, EP300, TLCD1, ARHGAP1, TAF1D, SNRNP48, HSD17B10, STIP1,
DNLZ, PCYT2, DPY30, RBM18, RHBDF1, SLC25A37, COMMD7, TGIF1, NDUFA9, COQ3, C9orf78, FANCL, UBE2S, ANKRD11, SCAF1, INTS13, RNASEH2C, ITM2B, CHCHD3, HMGXB3, TUBE1, SFN, TRAF4, DDX1, PPME1,
DNAJA1, RBSN, ADRM1, VOPP1, SMARCA4, MRE11, PHF23, MUS81, NDUFS7, FOXK1, BRI3, TIPRL, DNAJB6, KIAA1143, NAA30, TAFAZZIN, THOC6, COX6B1, EEF1AKMT3, RPUSD4, HARS2, UTP14A, PUS1, FASTKD4, SSX3,
TPGS1, ANKRD49, PARL, PTAR1, VPS45, NUP35, CCS, UQCC2, RAD51B, CTAGE9, NDUFB2, EXT1, NARS2, ACSL3, REXO2, BICD2, PIGL, CITED2, COX6C, MTO1, RAB1A, VPS54, TGFBRAP1, EXOC2, RCC1L,
WIZ, KNTC1, MIOS, ZNHIT1, TOMM70, COX19, RTN4IP1, NKAPD1, MT2A, NSUN5, KIF18B, PUS3, PTGES3, PPP4R3A, RDM1, LCMT1, PYM1, DUSP12, WDR73, DMAC1, NPEPPS, NME6, KRTAP5-3, KAT2A, TXNRD1,
CDC42SE1, KLF16, HSP90AB1, TIMMDC1, SLC25A26, GFM1, ZNF91, FKBP1A, R3HDM1, MRPL40, COMMD5, PET100, COG7, PIGW, HSF1, CEP135, LRRC37A2, PAGR1, STAG2, BCS1L, DCPS, CIT, MRM2, SSBP1, GLCE,
TMEM165, CNTNAP3B, SETD5, SCNM1, VEZT, VPS35L, B3GALT6, TUFM, PRDM10, ALG10B, SH3BP5L, TRUB2, MKI67, MRPS9, MATR3, MRPL2, CXXC1, ZW10, SMARCD1, USP18, PRUNE1, FAF2, SEPSECS, UXS1, PPM1D,
SLC30A9, ZFR, TM9SF3, HORMAD1, CFC1, DHX30, ZBTB1, ACAD9, FOS, MRPL16, BRAT1, LAMTOR4, DDI2, TRIP13, HTT, NDUFB5, BRIP1, SOS1, TUBG2, PAN2, CDS2, SNX17, SLC35B2, BRCA1, WASHC2C,
RABIF, MALSU1, TFAP2A, CARS2, PARD3, IER3IP1, HROB, TMEM242, MTCH2, EXO1, RHOA, NDUFA13, CLPX, ARMC5, NDUFA2, KRTAP17-1, SELENOI, UBE3D, JAK1, OR1E2, ZNF417, UBE2H, CCDC137, RAB5C, BECN1,
NDUFB4, RNF40, NDUFAF7, ZFC3H1, ANKRD65, QRSL1, NDUFV2, BRAP, NGRN, RANBP3, GPR137, AQP7, EHMT1, TFAP4, PNISR, CRK, MRPS17, ATP5MGL, TOR2A, GMNN, LIG1, PET117, GGTLC1, TIMM8A, MIB1,
SUZ12, RIF1, KAT7, DARS2, PIK3R4, PDE12, RNF181, BARD1, BRCA2, NDUFA7, ACSL4, CHTOP, COIL, FUBP1, TFPT, EOMES, YBEY, HSD17B12, COQ2, SRRM2, XRCC2, POLE4, UBQLN1, TFAP2C, MRPS35,
RAB35, RBM12, TSFM, HCCS, TEN1, PRRC2C, WWTR1, NDUFA3, WDR26, CCDC22, YAP1, FANCD2, NABP2, HDAC4, CEP152, MRPL58, ATXN2, NOA1, NDUFB11, POLG, TADA2A, AKAP10, PMVK, EZH2, COX14,
CCDC12, TFB1M, WARS2, COX5B, SINHCAF, SPANXN3, MTFMT, AGAP9, MRPL19, ARID1A, TSLIG3B, PRCC, EXTL3, MRPS6, LIMD2, MDM4, HNRNPA1, SCAND1, TMX2, MRPL15, PAXIP1, PIGS, PAPOLA, GATC, PACS1,
DAZAP1, AHCYL1, CLUH, COA7, ZNF511, SRSF9, UQCRQ, MRPL9, PYURF, PTTG1, OR8A1, KDM8, MRPS26, BCAR3, OR13C4, CYC1, H4C5, CEP350, MRPS28, VKORC1L1, PARS2, MRPS31, FH, CCND3, MRPL44,
JUNB, OST4, HOXB3, UQCC3, CHTF18, STAT2, CHKA, QRICH1, PIGV, JMJD6, VPS16, PKN2, NAA38, AARS2, CENPP, ARPP19, VPS52, ACD, SLC25A46, PDSS2, COX10, ESCO2, HUS1, TYRO3, RAD54L2,
GGNBP2, DSCC1, CNBP, SERF2, CD2BP2, FOXO3B, MICOS10, MRPL46, EPC1, TUBB4B, ST3GAL3, PTCD1, COMMD8, LIMA1, ZIC2, IMMT, FSCN1, MRPL23, DDX28, CLPB, PPP6R3, ATP23, FAM20B, MON2, PRDX2,
MTRF1L, DOCK5, SLC25A51, DLG5, XRCC1, SNRPA, NUTM2A, SLC39A9, POT1, HAPSTR1, MDM2, ITGAV, MRM3, FASTKD5, CMC1, TEAD1, ERAL1, BRD2, PTP4A1, SAMD4B, USE1, FANCF, UBE2A, MXRA7, MIPEP,
EPOP, SLX9, HEXIM1, POLR2M, NXT1, VPS29, MTG1, TRIR, RTL1, GNA13, EXOC8, GTPBP8, RAB10, ESRRA, GFM2, PRKRIP1, OR4K1, NDST1, TRMT10C, ATMIN, BTBD6, TRMT6, RGP1, FANCM, RCOR2,
IER5L, COMMD3, ADAT3, RNASEH1, CHD2, MRPL47, NFRKB, NSMCE2, FRS2, SLC35A1, NDUFS1, ERCC1, UBE2O, NDUFB6, MECR, PEX6, MRPL48, IRF2BP2, PCNX3, SMARCC2, TEDC1, SPNS1, NR2C2AP, CEPT1, ATP6V0A1,
PITRM1, RNASEH2A, AK2, ZNF217, YME1L1, FNDC10, UNC50, MRPS25, RMI2, CHP1, ARF6, IL17D, FAM53C, MCMBP, RBM10, CRTC3, SVBP, MRPL13, RAB7A, PRORP, NUDT16L1, EHMT2, MTRFR, INS, ZNF593,
SLC25A28, RTRAF, MIEF1, OR4N2, MRPL17, DIDO1, COG5, SAFB, MRPL28, NACA2, MRPS27, SLX4, UCHL5, CDK6, TMEM11, TWNK, C3orf38, BMF, ACTR5, COG4, CCNE1, MTF1, POLE3, WAC, CYP4F11,
GTPBP10, NSUN4, RPUSD3, RASSF8, NDUFA5, UBE2J2, USP24, PPM1G, FOXRED1, PDCD6IP, MAN1A2, CNOT2, CIRSR, ZWILCH, NDUFA1, EIF3L, RSRC2, E2F1, MTIF3, ATP5PO, PALB2, POLR1G, LIG3, NDUFC1, GCN1,
UQCRB, PSMG1, PSTK, DNAJC2, GADD45GIP1, HNRNPA2B1, MTIF2, FAAP100, SETD1B, CCP110, NUDCD1, DICER1, NCDN, CLPP, SLC25A25, OR1D5, CHD1, KLHL12, COMMD9
